# decreased corpus callosum size

Organism: Rattus norvegicus
Source: Rat Genome Database, Mammalian Phenotype annotations

smaller thick bundle of nerve fibers comprising a commissural plate connecting the two cerebral hemispheres; it consists of contralateral axon projections that provides communications between the right and left cerebral hemispheres

Genes whose perturbation gives this phenotype (1):
- Tmem67 (transmembrane protein 67): PMID:15052665

Identifier: MP:0000781
Synonyms: decreased size of corpus callosum; reduced corpus callosum size; reduced size of corpus callosum
Parent terms: is a abnormal corpus callosum size
